microRNA set: AUGGAGG
Species: Arabidopsis thaliana
Database: miEAA, miRBase Seed family mature

microRNAs (1):
ath-miR8165
